Organism: Homo sapiens
Source: DisGeNET, all sources
Class: Disease or Syndrome

Score 0.3 or more (2):
OCA2, MC1R

Score below 0.1, mostly text-mined (9):
TYR, TYRP1, HERC2, GABRA5, GABRB3, GPR143, SLC45A2, GOLGA6L2, LINC01194

Disease: Oculocutaneous albinism type 2
UMLS: C0268495
